Organism: Bos taurus
Source: Gene Ontology annotations
Aspect: molecular function
Evidence codes: IBA biological aspect of ancestor; IEA electronic annotation; ISS sequence or structural similarity

Genes annotated directly (10):
- BUD31 (BUD31 homolog): enables, ISS
- CRX (cone-rod homeobox): enables, ISS
- CTNNB1 (catenin beta 1): enables, IBA
- JUP (junction plakoglobin): enables, IBA
- NCOA1: enables, IEA; IBA
- NCOA2: enables, IEA; IBA
- NCOA3: enables, IEA; IBA
- NR0B1: enables, IBA; IEA
- NR0B2: enables, IBA
- SNW1 (SNW domain containing 1): enables, ISS; IEA

Genes annotated directly: enables, IEA (22):
- HIF1A (hypoxia inducible factor 1 subunit alpha)
- MED1 (mediator complex subunit 1)
- SIRT1 (sirtuin 1)
- SLC30A9 (solute carrier family 30 member 9)
- ARID1A (AT-rich interaction domain 1A)
- CRY2 (cryptochrome circadian regulator 2)
- BCAS3 (BCAS3 microtubule associated cell migration factor)
- NSD1
- NCOR1
- PROX1 (prospero homeobox 1)
- EP300 (E1A binding protein p300)
- SMAD3 (SMAD family member 3)
- TACC2 (transforming acidic coiled-coil containing protein 2)
- TRIP4
- NCOA7
- CRY1 (cryptochrome circadian regulator 1)
- TADA3 (transcriptional adaptor 3)
- NR1I2
- SMARCD3 (SWI/SNF related, matrix associated, actin dependent regulator of chromatin, subfamily d, member 3)
- TRIM24 (tripartite motif containing 24)
- NRIP1
- TACC1 (transforming acidic coiled-coil containing protein 1)

Further genes annotated to more specific terms (50):
- PKN1 (protein kinase N1)
- TMF1 (TATA element modulatory factor 1)
- LRIF1
- WBP2 (WW domain binding protein 2)
- TGFB1I1 (transforming growth factor beta 1 induced transcript 1)
- GTF2H1 (general transcription factor IIH subunit 1)
- TCF21 (transcription factor 21)
- MMS19 (MMS19 homolog, cytosolic iron-sulfur assembly component)
- CCDC62 (coiled-coil domain containing 62)
- NR1H4
- YWHAH (tyrosine 3-monooxygenase/tryptophan 5-monooxygenase activation protein eta)
- DDX54 (DEAD-box helicase 54)
- RNF14 (ring finger protein 14)
- FOXH1 (forkhead box H1)
- ZNF366 (zinc finger protein 366)
- PRKCB (protein kinase C beta)
- DNAAF4 (dynein axonemal assembly factor 4)
- KDM4C (lysine demethylase 4C)
- RXRA
- DAXX (death domain associated protein)
- DDX5 (DEAD-box helicase 5)
- MED16 (mediator complex subunit 16)
- PPID (peptidylprolyl isomerase D)
- NR4A3
- TRIM68 (tripartite motif containing 68)
- RNF6 (ring finger protein 6)
- THRAP3
- NR1H3
- LEF1 (lymphoid enhancer binding factor 1)
- RARG
- STAT5B (signal transducer and activator of transcription 5B)
- PARK7 (Parkinsonism associated deglycase)
- MED17 (mediator complex subunit 17)
- SMARCA4 (SWI/SNF related, matrix associated, actin dependent regulator of chromatin, subfamily a, member 4)
- ESR1
- KDM1A (lysine demethylase 1A)
- MED24 (mediator complex subunit 24)
- MED4 (mediator complex subunit 4)
- SRARP
- DCAF13 (DDB1 and CUL4 associated factor 13)
- NR4A2
- LATS1 (large tumor suppressor kinase 1)
- MED12 (mediator complex subunit 12)
- TAF7 (TATA-box binding protein associated factor 7)
- CNOT1 (CCR4-NOT transcription complex subunit 1)
- DCAF1 (DDB1 and CUL4 associated factor 1)
- STRN (striatin)
- NR4A1
- NKX3-1 (NK3 homeobox 1)
- PAGR1 (PAXIP1 associated glutamate rich protein 1)

GO term: nuclear receptor binding
Binding to a nuclear receptor protein. Nuclear receptor proteins are DNA-binding transcription factors which are regulated by binding to a ligand.
Identifier: GO:0016922
Synonyms: ligand-dependent nuclear receptor binding; nuclear hormone receptor binding
Parent terms: is a RNA polymerase II-specific DNA-binding transcription factor binding
Child terms with annotated genes: nuclear estrogen receptor binding (22); nuclear mineralocorticoid receptor binding (1); nuclear glucocorticoid receptor binding (8); nuclear vitamin D receptor binding (4); nuclear retinoic acid receptor binding (9); nuclear thyroid hormone receptor binding (10); nuclear androgen receptor binding (18)
